Organism: Homo sapiens
Source: miEAA, NPInter mature

microRNAs (2):
- hsa-miR-422a
- hsa-miR-218-1-3p

microRNA set: LINC00648
